GO term: bipolar cellular bud site selection
Species: Aspergillus nidulans FGSC A4
Database: Gene Ontology annotations
Description: The process of defining subsequent sites of bud emergence such that budding takes place at alternating poles of a budding cell.
Identifier: GO:0007121
Synonyms: bipolar bud site selection
Parent terms: is a cellular bud site selection; is a cell budding
Aspect: biological process
Evidence codes: IBA biological aspect of ancestor; IEA electronic annotation

Genes annotated directly (3):
- ANIA_04369 (guanine nucleotide exchange factor): involved in, IBA
- ste20: involved in, IEA
- ANIA_04685 (putative RAS small monomeric GTPase (Rsr1)): involved in, IEA
